GSDMB
Homo sapiens, Harmonizome dataset Pathway Commons Protein-Protein Interactions

gasdermin B. This gene encodes a member of the gasdermin-domain containing protein family. Other gasdermin-family genes are implicated in the regulation of apoptosis in epithelial cells, and are linked to cancer. Multiple transcript variants encoding different isoforms have been found for this gene. Additional variants have been described, but they are candidates for nonsense-mediated mRNA decay (NMD) and are unlikely to be protein-coding. [provided by RefSeq, Sep 2009] (NCBI Entrez Gene Database, 55876)

Link: http://www.ncbi.nlm.nih.gov/gene/55876
Set type: interacting protein
Association: protein-protein associations from low-throughput or high-throughput protein-protein interaction data
Measurement: association by data aggregation

Genes (7):
AGT, APP, HIVEP1, IGFBP2, ORM1, PEBP1, SERPINA1
